Organism: Mus musculus
Source: miEAA, miRPathDB GO Molecular function mature

microRNAs (8):
- mmu-miR-125b-2-3p
- mmu-miR-1905
- mmu-miR-1948-3p
- mmu-miR-34b-3p
- mmu-miR-484
- mmu-miR-490-3p
- mmu-miR-501-5p
- mmu-miR-654-5p

microRNA set: cysteine-type peptidase activity
